Organism: Aspergillus nidulans FGSC A4
Source: Gene Ontology annotations
Aspect: molecular function
Evidence codes: IBA biological aspect of ancestor; IEA electronic annotation

Genes annotated directly (1):
- ANIA_03829: enables, IBA; IEA

Genes annotated directly: enables, IBA (6):
ANIA_01541, ANIA_01585, ANIA_04050, ANIA_04820, ANIA_07315, ANIA_10011

GO term: succinate-semialdehyde dehydrogenase (NAD+) activity
Catalysis of the reaction: succinate semialdehyde + NAD+ + H2O = succinate + NADH + H+.
Identifier: GO:0004777
Parent terms: is a aldehyde dehydrogenase (NAD+) activity; is a succinate-semialdehyde dehydrogenase [NAD(P)+] activity
